# EMX2 (empty spiracles homeobox 2)

Organism: Homo sapiens
Source: ChEA3 tissue library, adipose
Content: genes co-expressed with the factor in samples of this tissue

Co-expressed genes (300):
KCNJ3 ELAVL3 PPIL6 CELF5 CYCSP35 GBP1P1 SLC60A2P1 PPM1N LANCL3 CFAP157 FGF8 ZNF280B BCDIN3D RPGRIP1 RNASEH2B CACNA1A CDKL1 CTD-2062F14.2 FGF18 MIA2 AC091493.1 RP11-43P5.1 LRRC37A DCLRE1C MIR1915HG
PCDHB1 DPP6 PGBD4 SDC3 SLC25A48 STRIP2 RSRC1 SPATA4 MS4A10 ZNF66 B3GAT2 BTBD9 STK31 MMACHC GPATCH2 CCR4 EFR3B TRIM72 GPR85 SLC30A7 RP4-569D19.5 MARVELD2 CD47 GPR35 RP11-38O23.4
SLX4IP RAD51C DPF3 UBTFL9 SYCP3 SLC26A4 CDC42SE1 ZNF284 CD3G MYO15A GJD2 ALG14 SHISA2 ZNF578 TIAL1 RPS3AP46 KCNMB4 PAK3 RP11-628J14.1 FAM234B TTC39C SERAC1 WNT3 ZNF527 PRRT2
CNKSR2 SHOX ZNF70 TIMM50 HNF1B ZNF688 PARD6B HMGN1P14 PCNX2 PIGX SPATA17 VRK3 ZNF414 C16orf54 COA6 RP11-473P24.2 PPIAL4G ERCC4 RPS2P45 MARVELD3 CELF4 AFMID LLNLF-187D8.1 KIAA1210 RP11-93O17.2
SCUBE1 MYO3B RIPPLY3 SAMD12 GDPGP1 ZNF333 GRM3 SYT12 MYOG RP11-334E6.2 INTS6 RP11-354K4.1 KXD1 CPNE5 MIMS1 SHROOM1 ZNF652 PCDHB9 SLITRK5 PTGIR ZSWIM1 SULT1A1 SLC15A1 METTL2A TRIM59
RAD52 RP11-350G24.2 NTNG1 ZNF836 TOX4 KCNMB1 GRIN2A FAM76A TBC1D7 U2AF1L4 MTHFD2P1 SUZ12P1 NMD3 MEMO1 RP11-480O10.2 ZNF546 ZNF268 CDH7 KBTBD7 PCSK6 DCUN1D3 MAFF PITX1 SENP2 RBM41
RP11-217O12.1 MPZL3 ZNG1E ZNF100 CCNI2 ZBTB20 MIR9-1HG DNMT3A CNR2 MS4A2 ASB15 LRRC4C SLC41A2 WDR36 ARHGAP44 PDGFA TNFRSF13C HAUS5 ADRB1 CTD-2369P2.10 STAG2 CPEB1 PRCP SRSF6 GINS4
MRPS23 PCDH17 HSPA1B SYT14 VDAC1P8 RP11-113I24.1 RND2 RP5-994D16.11 BROX ADNP SFI1 B4GALT1 ADH6 METTL9 CTSLP2 FBXO21 GABBR2 KAT8 MIXL1 CDIN1 FAM110B SKIDA1 AC073055.2 RIC3 ANKS1B
FAM110D CNNM2 TRIM38 ETFBKMT OSBPL6 HACE1 CHST5 DR1 BMPR1B PRKN CEP41 ANK3 RAB12 NUDT6 CEBPZOS SRCIN1 SCYL3 ZNF570 ARL4A ZNF286B HEPACAM LRRC69 TBR1 RUNX3 AC000367.1
KAT7 MOGAT3 NCALD ACVR2B KLLN ARID3A GPR157 WDR31 TNFSF13B AMER3 KCNJ15 NCAM1 GCM1 THRAP3P1 OR7E55P PTGES3P3 RP3-455H14.1 AP000357.4 UBE2V1P9 OR7E21P PHF5AP1 ABC13-47656900H15.1 CH507-42P11.1 DNAJC19P1 HMGN1P30
RP11-525E9.1 OR4F6 OR7E148P TBC1D3JP STK33P1 PRAMEF17 RP11-603J24.7 SEC63P2 SLC35G3 CBX1P2 RP11-159K7.1 YBX2P1 MTRF1LP2 RP11-375N9.2 HTATSF1P1 RP3-347M6.2 HINFP RP11-179A10.2 KRTAP5-4 MKI67P1 RP5-928E24.4 UNC93B3 BRD7P1 RP4-673D20.6 NEUROD1
TNRC18P3 NPFFR1 RP11-349G13.3 TUBBP2 CCNL2P1 Z69890.1 RBM23 RP11-109N23.5 RPL7P10 NIFKP4 EEF1A1P31 RPL6P2 RP11-356C4.6 RP11-548H18.2 MIP RPS4XP13 IL1RAPL1 AC140076.1 AC008686.1 MDGA2 RP11-451G4.2 RP11-694O4.1 TAGLN2P1 ABC7-42418200C9.1 RP11-567O18.1
